GO term: nucleoside catabolic process
Species: Xenopus tropicalis
Database: Gene Ontology annotations
Description: The chemical reactions and pathways resulting in the breakdown of any one of a family of organic molecules consisting of a purine or pyrimidine base covalently bonded to a sugar ribose (a ribonucleoside) or deoxyribose (a deoxyribonucleoside).
Identifier: GO:0009164
Synonyms: nucleoside breakdown; nucleoside catabolism; nucleoside degradation
Parent terms: is a nucleoside metabolic process; is a nucleobase-containing small molecule catabolic process; is a glycosyl compound catabolic process
Child terms with annotated genes: purine nucleoside catabolic process (5); ribonucleoside catabolic process (7); 2'-deoxyribonucleoside catabolic process (3); pyrimidine nucleoside catabolic process (3)
Aspect: biological process
Evidence codes: IEA electronic annotation

Genes annotated directly (1):
- upp1 (uridine phosphorylase 1): acts upstream of or within, IEA

Further genes annotated to more specific terms (8):
- dera (deoxyribose-phosphate aldolase (putative))
- pnp (purine nucleoside phosphorylase)
- ada.2 (adenosine deaminase, gene 2)
- upp2 (uridine phosphorylase 2)
- mapda (N6-Methyl-AMP deaminase)
- cda (cytidine deaminase)
- ada2 (adenosine deaminase 2)
- ada (adenosine deaminase)
